GO term: histone decrotonylase activity
Species: Macaca mulatta
Database: Gene Ontology annotations
Description: Catalysis of the reaction: H2O + N6-(2E)-butenoyl-L-lysyl-[histone] = (2E)-2-butenoate + L-lysyl-[histone].
Identifier: GO:0160009
Parent terms: is a histone modifying activity; is a protein decrotonylase activity
Child terms with annotated genes: histone decrotonylase activity, NAD-dependent (1)
Aspect: molecular function
Evidence codes: IEA electronic annotation

Genes annotated directly: enables, IEA (4):
- CITED1 (Cbp/p300 interacting transactivator with Glu/Asp rich carboxy-terminal domain 1)
- HDAC1 (histone deacetylase 1)
- HDAC2 (histone deacetylase 2)
- HDAC3 (histone deacetylase 3)

Further genes annotated to more specific terms (1):
SIRT1
